Organism: Homo sapiens
Source: Alliance of Genome Resources disease annotations
Evidence codes: IAGP association of genotype and phenotype; IDA direct assay; IEA electronic annotation; IEP expression pattern; IMP mutant phenotype

Associated genes (191):
- ABCB1: implicated, IAGP PMID:12089380 | marker, IEP PMID:17177989
- ABCG2: implicated, IAGP PMID:15906349
- ADGRB1: marker, IEP PMID:21511296
- AFP: marker, IEP PMID:1714107
- AGTR1: marker, IEP PMID:21102591
- AGTR2: marker, IEP PMID:21102591
- AKT1: marker, IEP PMID:17681738
- AKT3: implicated, IAGP PMID:23378641
- ALOX12: marker, IEP PMID:14654968
- AMACR: marker, IEP PMID:14707866
- ANG: marker, IEP PMID:18808740
- ANGPT1 (angiopoietin 1): marker, IEP PMID:17505508
- ANXA1: marker via orthology, IEA based on Anxa1 (Rno)
- ANXA2: marker via orthology, IEA based on Anxa2 (Rno)
- ANXA2P2: marker via orthology, IEA based on Anxa2 (Rno)
- APC: implicated, IAGP PMID:10426194; IAGP PMID:15203750
- ARNT: implicated, IAGP PMID:27595394
- ATP5MC2: implicated, IDA PMID:21132003
- AURKA (aurora kinase A): marker, IEP PMID:17349527
- BAD: marker, IEP PMID:15851405
- BAK1: marker, IEP PMID:9894249
- BCL2: marker, IEP PMID:17482919 | implicated, IMP PMID:18283311
- BCL2L1: marker, IEP PMID:12025227
- BIK: marker, IEP PMID:16322756
- BIRC2: marker, IEP PMID:17154176
- BIRC3: marker, IEP PMID:17154176
- BIRC5: marker, IEP PMID:17363528; IEP PMID:12115583
- BMP4: marker, IEP PMID:17644140
- BMP6: marker, IEP PMID:20016212
- BMP7: marker, IEP PMID:17644140
- BSG: marker, IEP PMID:17021824
- BTG2 (BTG anti-proliferation factor 2): marker, IEP PMID:14996721
- C4A (complement C4A (Chido/Rodgers blood group)): implicated, IAGP PMID:19150565
- C4B: implicated, IAGP PMID:19150565
- CA9: marker, IEP PMID:12966427; IEP PMID:18464292 | implicated, IDA PMID:11506497; IDA PMID:12883698
- CAD: marker via orthology, IEA based on Cad (Rno)
- CASP3: marker, IEP PMID:17513560
- CAV1: marker, IEP PMID:15247769
- CCNB1: marker, IEP PMID:16557593
- CCND1: implicated, IAGP PMID:15538282 | marker, IEP PMID:17924468
- CCND3: marker, IEP PMID:18679818
- CCNE1: marker, IEP PMID:17726548
- CD44: marker, IEP PMID:17284111; IEP PMID:12833185
- CD46: marker, IEP PMID:10744069
- CDC14B: marker, IEP PMID:24619757
- CDH1 (cadherin 1): implicated, IDA PMID:17906660; IAGP PMID:15203750
- CDK2: implicated, IMP PMID:16740772
- CDK4: marker, IEP PMID:15991006
- CDKN1B: marker, IEP PMID:18425369; IEP PMID:18495610; IEP PMID:17924468
- CDKN2A: implicated, IDA PMID:17201148; IDA PMID:15232742 | implicated via orthology, IEA based on Cdkn2a (Rno), Cdkn2b (Rno)
- CDKN2B: implicated via orthology, IEA based on Cdkn2b (Rno)
- COMT: implicated, IAGP PMID:17220335
- CRP (C-reactive protein): marker, IEP PMID:22958305
- CSF1R (colony stimulating factor 1 receptor): marker, IEP PMID:18592004 | implicated, IMP PMID:22052465
- CTLA4: implicated, IAGP PMID:17678726
- CTNNA1: marker, IEP PMID:9355975
- CTNNB1: marker, IEP PMID:15330191; IEP PMID:11831984
- CYP1A1: marker, IEP PMID:9631944 | marker via orthology, IEA based on Cyp1a1 (Rno) | implicated, IAGP PMID:22296350
- DLL4 (delta like canonical Notch ligand 4): marker, IEP PMID:25618828
- EGFR: marker, IEP PMID:18467719
- EGLN1: implicated, IDA PMID:20978146
- EGLN2: implicated, IDA PMID:20978146
- EGLN3: implicated, IDA PMID:20676679
- EPAS1: marker via orthology, IEA based on Epas1 (Rno)
- ERBB2: marker, IEP PMID:15360049 | implicated, IDA PMID:17296437
- ERBB4: marker, IEP PMID:15360049
- FAS: implicated, IAGP PMID:12460460 | marker, IEP PMID:10654915; IEP PMID:17031406
- FGF2: marker, IEP PMID:1718278
- FGFR1: marker, IEP PMID:25900027
- FHIT: implicated, IAGP PMID:17539022 | marker, IEP PMID:10530564
- FLCN: implicated, IAGP | implicated via orthology, IEA based on Flcn (Rno)
- FLT1: marker, IEP PMID:18566400; IEP PMID:11846206
- FN1: marker, IEP PMID:20860816
- FRS2: marker, IEP PMID:25900027
- FTO: implicated, IMP PMID:30648791
- GHRH: implicated, IMP PMID:10962030
- GSR: marker, IEP PMID:18312938
- GSTM1: implicated, IAGP PMID:14504370
- GSTP1: marker, IEP PMID:20464042
- GSTT1: implicated, IAGP PMID:14504370
- HAVCR1: marker, IEP PMID:23352434
- HAVCR2: implicated, IAGP PMID:22472081
- HIF1A: marker, IEP PMID:19302703
- HLA-DRB1: implicated, IAGP PMID:9044854; IAGP PMID:10895068; IAGP PMID:12771724
- HNF1A: implicated, IAGP
- HNF1B: implicated, IAGP
- HOXB13: implicated, IDA PMID:16278676
- IGF1R: marker via orthology, IEA based on Igf1r (Rno)
- IGFBP3: marker, IEP PMID:18076934
- IGFBP7: marker via orthology, IEA based on Igfbp7 (Rno)
- IL1RN: implicated, IDA PMID:17031403
- IL2: implicated, IDA PMID:21812652
- IL4R: implicated, IAGP PMID:12171893; IAGP PMID:22317767
- INSR: marker, IEP PMID:15753986
- JUN: marker, IEP PMID:16006965
- JUP: marker, IEP PMID:9891472 | implicated, IDA PMID:15701841
- KANK1: marker, IEP PMID:12133830
- KCNH1: marker, IEP PMID:18777199
- KDM4C: implicated, IAGP PMID:22483639
- KDM6A: marker, IEP PMID:23057811
- KDM6B: marker, IEP PMID:23057811
- KIT: marker, IEP PMID:15780567 | implicated, IAGP PMID:15073597
- KLK6: marker, IEP PMID:16340244
- KRAS: marker, IEP PMID:11851621
- LEP: marker, IEP PMID:19278051
- LNPEP: marker, IEP PMID:17692401
- LTF: implicated, IDA PMID:23201854
- MANF: implicated, IAGP PMID:8649854
- MAP2K1: implicated, IDA PMID:18172299 | marker, IEP PMID:7664295
- MAPK1: implicated, IAGP PMID:22517515
- MET: implicated, IAGP PMID:9140397
- MGP: marker, IEP PMID:1399132
- MIR31: marker, IEP PMID:30597305
- MLH1: marker, IEP PMID:16426918
- MMP1: implicated, IAGP PMID:12845675
- MMP2: marker, IEP PMID:17572184; IEP PMID:18035688
- MMP3: implicated, IAGP PMID:19551141; IAGP PMID:15319295
- MMP9: marker, IEP PMID:18035688
- MOK: marker, IEP PMID:15900605
- MSH2: marker, IEP PMID:16426918
- MTHFR (methylenetetrahydrofolate reductase): implicated, IAGP PMID:18098291
- MTOR: marker, IEP PMID:21881486
- MUC1: marker, IEP PMID:10390012
- MYC: marker via orthology, IEA based on Myc (Rno) | marker, IEP PMID:21982273
- NF2: implicated via orthology, IEA based on Nf2 (Mmu)
- NME1 (NME/NM23 nucleoside diphosphate kinase 1): marker, IEP PMID:9663430
- NNMT: marker, IEP PMID:17070307; IEP PMID:15682440
- NR3C1: marker, IEP PMID:21531004 | implicated, IDA PMID:18181043
- NRP1: marker, IEP PMID:31880322
- OGG1: implicated, IAGP PMID:10987279; IAGP | marker via orthology, IEA based on Ogg1 (Rno)
- PAK1: implicated, IMP PMID:17621631 | marker, IEP PMID:17621631
- PBRM1: implicated, IAGP
- PCNA: marker, IEP PMID:11369057
- PDCD1: marker, IEP PMID:17363529
- PDGFRA (platelet derived growth factor receptor alpha): marker, IEP PMID:12866380
- PDGFRB: implicated, IMP PMID:15994946 | marker, IEP PMID:16865223
- PDPN: marker, IEP PMID:18291512
- PFAS: marker, IEP PMID:6722784
- PGF: marker, IEP PMID:14981951
- PIK3R1: marker, IEP PMID:25757764
- PLAU: marker, IEP PMID:20544684
- PLD2: marker, IEP PMID:11185526
- PMEPA1: marker, IEP PMID:11568975
- PPAT: marker via orthology, IEA based on Ppat (Rno)
- PSMB9 (proteasome 20S subunit beta 9): implicated, IAGP PMID:11788900
- PTEN: marker, IEP PMID:15821467; IEP PMID:17681738; IEP PMID:17886097 | marker via orthology, IEA based on Pten (Rno)
- PTGS1: marker via orthology, IEA based on Ptgs1 (Rno)
- PTGS2: marker via orthology, IEA based on Ptgs2 (Rno) | marker, IEP PMID:17899436
- RASSF1: implicated, IDA PMID:17645803
- RB1: marker, IEP PMID:11549509
- RELA: implicated, IMP PMID:17290398 | marker, IEP PMID:12663495
- RNF139: implicated, IAGP PMID:17539022; IAGP PMID:9689122; IAGP
- SFRP1: marker, IEP PMID:20420713
- SKP2: marker, IEP PMID:18922157
- SLC49A4: implicated, IAGP PMID:11912179
- SMAD2: marker, IEP PMID:11332076
- SMAD4: marker, IEP PMID:11332076
- SMARCC1: marker, IEP PMID:33532313
- SPARC: marker, IEP PMID:11679940
- SPINK1: marker, IEP PMID:11176522; IEP PMID:10508484
- ST14: marker, IEP PMID:16501837
- STAT3: marker, IEP PMID:12131365 | implicated, IAGP PMID:17602083
- TERC: marker, IEP PMID:11156238
- TERT: marker, IEP PMID:18250061
- TFE3: implicated, IAGP PMID:12917640; IAGP
- TFRC: marker, IEP PMID:12394762; IEP PMID:8050820
- TGFB1: marker, IEP PMID:26631499; IEP PMID:26749573 | implicated, IDA PMID:25499257
- THRA: implicated, IAGP PMID:11756220
- THRB (thyroid hormone receptor beta): implicated, IAGP PMID:11756220
- TIMP1: marker, IEP PMID:11595703
- TIMP2 (TIMP metallopeptidase inhibitor 2): marker, IEP PMID:17572184; IEP PMID:18035688
- TIMP3: marker, IEP PMID:11576837
- TIMP4: marker, IEP PMID:11576837
- TLR9: marker, IEP PMID:21929816
- TNF: implicated, IMP PMID:19384924 | marker, IEP PMID:19904265
- TNFRSF10A: implicated, IMP PMID:17184908 | marker, IEP PMID:16865223
- TNFRSF1A: marker, IEP PMID:7912320
- TNFRSF1B: marker, IEP PMID:20566746
- TP53: marker, IEP PMID:17094408
- TP73: implicated, IAGP PMID:9796703
- TSC2: implicated via orthology, IEA based on Tsc2 (Rno)
- TXNIP: implicated via orthology, IEA based on Txnip (Rno)
- TYMP: marker, IEP PMID:12614261; IEP PMID:16861722
- VEGFA: marker, IEP PMID:19755989
- VEGFC: marker, IEP PMID:19500329
- VHL: implicated, IAGP PMID:15932632; IAGP
- VWF: marker, IEP PMID:21953673
- WIF1: implicated, IDA PMID:17145819
- WNT11: marker, IEP PMID:11712081
- XIAP: marker, IEP PMID:17332931
- XRCC1: implicated, IAGP PMID:16510122

Shown not to apply (2):
- CYP1A1 : not implicated, IAGP PMID:22000673
- MMP1 : not implicated, IAGP PMID:17980059

Further genes annotated to more specific terms (34):
- ACKR3 (atypical chemokine receptor 3)
- AGER (advanced glycosylation end-product specific receptor)
- ATP5PB (ATP synthase peripheral stalk-membrane subunit b)
- ATP5PO (ATP synthase peripheral stalk subunit OSCP)
- BAX (BCL2 associated X, apoptosis regulator)
- CXCL12 (C-X-C motif chemokine ligand 12)
- CXCR1 (C-X-C motif chemokine receptor 1)
- CXCR4 (C-X-C motif chemokine receptor 4)
- DDR1 (discoidin domain receptor tyrosine kinase 1)
- ENG (endoglin)
- EP300 (EP300 lysine acetyltransferase)
- F2 (coagulation factor II, thrombin)
- GATA1 (GATA binding protein 1)
- GATA2 (GATA binding protein 2)
- ISCU (iron-sulfur cluster assembly enzyme)
- KAT8 (lysine acetyltransferase 8)
- MAP3K8 (mitogen-activated protein kinase kinase kinase 8)
- MIR210 (microRNA 210)
- MMP12 (matrix metallopeptidase 12)
- PAK4 (p21 (RAC1) activated kinase 4)
- PAK6 (p21 (RAC1) activated kinase 6)
- PDGFB (platelet derived growth factor subunit B)
- PML (PML nuclear body scaffold)
- PPBP (pro-platelet basic protein)
- PRCC (proline rich mitotic checkpoint control factor)
- SETD2 (SET domain containing 2, histone lysine methyltransferase)
- SMARCB1 (SWI/SNF related BAF chromatin remodeling complex subunit B1)
- SRSF1 (serine and arginine rich splicing factor 1)
- SRSF2 (serine and arginine rich splicing factor 2)
- SRSF4 (serine and arginine rich splicing factor 4)
- SRSF5 (serine and arginine rich splicing factor 5)
- SRSF6 (serine and arginine rich splicing factor 6)
- SRSF7 (serine and arginine rich splicing factor 7)
- VHLL (VHL like)

Disease: renal cell carcinoma
A renal carcinoma that has material basis in the lining of the proximal convoluted renal tubule of the kidney.
Identifier: DOID:4450
Synonyms: adenocarcinoma of kidney; chromophil renal cell carcinoma; Grawitz tumor; hypernephroid carcinoma; hypernephroid carcinomas; hypernephroma
Parent terms: is a adenocarcinoma; is a renal carcinoma
Child terms with annotated genes: hereditary renal cell carcinoma (1); papillary renal cell carcinoma (4); clear cell renal cell carcinoma (42); chromophobe renal cell carcinoma (1)
